# Horsepox virus HSPV143 (Poxvirus A22 protein)

Organism: Homo sapiens
Source: Enrichr library Virus-Host PPI P-HIPSTer 2020
Set type: human proteins that interact, or are predicted to interact, with a virus or viral protein
Resource: http://phipster.org/

Genes (16):
- ARRB2 (arrestin beta 2)
- ATM (ATM serine/threonine kinase)
- CD8A (CD8 subunit alpha)
- CSNK2A1 (casein kinase 2 alpha 1)
- CTNNB1 (catenin beta 1)
- GRB2 (growth factor receptor bound protein 2)
- SFN (stratifin)
- SRC (SRC proto-oncogene, non-receptor tyrosine kinase)
- STAT1 (signal transducer and activator of transcription 1)
- STAT3 (signal transducer and activator of transcription 3)
- YWHAB (tyrosine 3-monooxygenase/tryptophan 5-monooxygenase activation protein beta)
- YWHAE (tyrosine 3-monooxygenase/tryptophan 5-monooxygenase activation protein epsilon)
- YWHAG (tyrosine 3-monooxygenase/tryptophan 5-monooxygenase activation protein gamma)
- YWHAH (tyrosine 3-monooxygenase/tryptophan 5-monooxygenase activation protein eta)
- YWHAQ (tyrosine 3-monooxygenase/tryptophan 5-monooxygenase activation protein theta)
- YWHAZ (tyrosine 3-monooxygenase/tryptophan 5-monooxygenase activation protein zeta)
